# heterochromatin boundary formation

Organism: Gallus gallus
Source: Gene Ontology annotations
Aspect: biological process
Evidence codes: IEA electronic annotation

A process that forms a boundary that limits the spreading of heterochromatin along a chromosome.

Genes annotated directly (1):
- UBR5 (ubiquitin protein ligase E3 component n-recognin 5): involved in, IEA

Identifier: GO:0033696
Synonyms: regulation of extent of heterochromatin formation
Parent terms: is a heterochromatin organization; part of heterochromatin formation
